Organism: Danio rerio
Source: Gene Ontology annotations
Aspect: cellular component
Evidence codes: IBA biological aspect of ancestor; IC inferred by curator; IDA direct assay; IEA electronic annotation; ISS sequence or structural similarity

Genes annotated directly (2):
- gjd2b (gap junction protein delta 2b): part of, IDA PMID:15282192; IEA; IBA
- gja1b (gap junction protein alpha 1b): part of, IC PMID:17599838; IEA; ISS; IBA

Genes annotated directly: part of, IEA (7):
gja3 gjb1a gja10a gja12.1 gjc1 gja10b gjb9b

Genes annotated directly: part of, IEA; IBA (15):
gjd1b, gja13.2, gjd6, gjd4, gja8a, gjb1b, gjz1, gja1a, si:dkey-91f15.8, gjc4b, gja5a, gjb9a, gje1a, gja12.2, gjc4a.2

GO term: connexin complex
An assembly of six molecules of connexin, made in the Golgi apparatus and subsequently transported to the plasma membrane, where docking of two connexons on apposed plasma membranes across the extracellular space forms a gap junction.
Identifier: GO:0005922
Synonyms: connexon
Parent terms: is a plasma membrane protein complex; part of gap junction
